GO term: integrin alpha5-beta1 complex
Species: Rattus norvegicus
Database: Gene Ontology annotations
Description: An integrin complex that comprises one alpha5 subunit and one beta1 subunit.
Identifier: GO:0034674
Synonyms: alpha5-beta1 integrin complex; VLA-5 complex
Parent terms: is a integrin complex
Aspect: cellular component
Evidence codes: IEA electronic annotation; ISO sequence orthology

Genes annotated directly (2):
- Itgb1 (integrin subunit beta 1): part of, ISO
- Itga5 (integrin subunit alpha 5): part of, IEA; ISO
